Drugs and their targets in the Therapeutic Target Database (DSigDB)
Organism: Homo sapiens

CHEMBL602092: inhibitor of CTSL
CHEMBL1271493: inhibitor of CTSL
Compound 3{8,17}: inhibitor of CTSL
CHEMBL1269810: inhibitor of CTSL
CHEMBL602732: inhibitor of CTSL
CHEMBL207670: inhibitor of CTSS
CHEMBL383730: inhibitor of CTSS
e-64: inhibitor of CTSS
CHEMBL207284: inhibitor of CTSS
AGN-PC-00DGB4: inhibitor of CTSS
CHEMBL209243: inhibitor of CTSS
CHEMBL208015: inhibitor of CTSS
CHEMBL446443: inhibitor of CTSS
CHEMBL1288588: inhibitor of CTSS
CHEMBL438612: inhibitor of CTSS
CHEMBL1210691: inhibitor of CTSS
CHEMBL379669: inhibitor of CTSS, CTSB
CHEMBL207196: inhibitor of CTSS, CTSB
CHEMBL207579: inhibitor of CTSS, CTSB
CHEMBL207403: inhibitor of CTSS, CTSB
CHEMBL1077194: inhibitor of CTSS, CTSK
CHEMBL1085423: inhibitor of CTSS, CTSK
CHEMBL1082859: inhibitor of CTSS, CTSK
CHEMBL186650: inhibitor of CTSS, CTSK
dipeptide-derived nitrile, 6: inhibitor of CTSS, CTSK
phenylalanine derivative, 42: inhibitor of CTSS, CTSK, CTSL
dipeptide-derived nitrile, 12: inhibitor of CTSS, CTSK, CTSL
phenylalanine derivative, 43: inhibitor of CTSS, CTSK, CTSL
dipeptide-derived nitrile, 13: inhibitor of CTSS, CTSK, CTSL
dipeptide-derived nitrile, 9: inhibitor of CTSS, CTSK, CTSL
dipeptide-derived nitrile, 7: inhibitor of CTSS, CTSK, CTSL
phenylalanine derivative, 44: inhibitor of CTSS, CTSK, CTSL
dipeptide-derived nitrile, 5: inhibitor of CTSS, CTSK, CTSL
dipeptidyl nitrile, 1: inhibitor of CTSS, CTSK, CTSL
dipeptide-derived nitrile, 23: inhibitor of CTSS, CTSL
N-Methyl-L-leucine: inhibitor of CXCL10
Laquinimod sodium: modulator of CXCL2; drug s of CXCL2
CHEMBL77981: inhibitor of CXCL8
CHEMBL77823: inhibitor of CXCL8
CHEMBL29804: inhibitor of CXCL8
